Organism: Gallus gallus
Source: Gene Ontology annotations
Aspect: biological process
Evidence codes: IEA electronic annotation

Genes annotated directly (3):
- ERBB3 (erb-b2 receptor tyrosine kinase 3): involved in, IEA
- NRG1 (neuregulin 1): involved in, IEA
- EGF (epidermal growth factor): involved in, IEA

Further genes annotated to more specific terms (53):
- CRHBP (corticotropin releasing hormone binding protein)
- RAB11FIP1 (RAB11 family interacting protein 1)
- RAB11FIP3 (RAB11 family interacting protein 3)
- FAM3D (family with sequence similarity 3, member D)
- PARK2 (parkin RBR E3 ubiquitin protein ligase)
- KCNK9 (potassium two pore domain channel subfamily K member 9)
- NR1H3 (nuclear receptor subfamily 1 group H member 3)
- CD200 (CD200 molecule)
- GJA1 (gap junction protein alpha 1)
- ATP9A (ATPase phospholipid transporting 9A (putative))
- GNAZ (G protein subunit alpha z)
- CCN3 (cellular communication network factor 3)
- LOC107051846 (uncharacterized LOC107051846)
- CHGA (chromogranin A)
- VAMP3 (vesicle-associated membrane protein 3)
- SRRM3 (serine/arginine repetitive matrix 3)
- STK39 (serine/threonine kinase 39)
- CBARP (CACN beta subunit associated regulatory protein)
- RAP1B (RAP1B, member of RAS oncogene family)
- FOXO1 (forkhead box O1)
- SERGEF
- RHBDF2 (rhomboid 5 homolog 2)
- NPVF (neuropeptide VF precursor)
- ERP29 (endoplasmic reticulum protein 29)
- KCNJ11 (potassium inwardly rectifying channel subfamily J member 11)
- IGF1 (insulin like growth factor 1)
- RSAD2 (radical S-adenosyl methionine domain containing 2)
- DRD2 (dopamine receptor D2)
- VPS4B (vacuolar protein sorting 4 homolog B)
- PRL (prolactin)
- FRMD4A (FERM domain containing 4A)
- KLF7 (Kruppel like factor 7)
- NPY2R (neuropeptide Y receptor Y2)
- NOTCH1 (notch 1)
- HTR1F (5-hydroxytryptamine receptor 1F)
- SYT11 (synaptotagmin 11)
- DRD4 (dopamine receptor D4)
- A0A8V0ZHM1
- RAB7A (RAB7A, member RAS oncogene family)
- REST (RE1 silencing transcription factor)
- PNKD (paroxysmal nonkinesigenic dyskinesia)
- INHBB (inhibin beta B subunit)
- CD74 (CD74 molecule)
- RHBDF1 (rhomboid 5 homolog 1)
- CRY2 (cryptochrome circadian regulator 2)
- NCKAP1L (NCK associated protein 1 like)
- ABCC8 (ATP binding cassette subfamily C member 8)
- ADRA2A (adrenoceptor alpha 2A)
- ANXA1 (annexin A1)
- SIRT4 (sirtuin 4)
- RAB33B (RAB33B, member RAS oncogene family)
- SYT4 (synaptotagmin 4)
- FFAR4 (free fatty acid receptor 4)

GO term: negative regulation of secretion
Any process that stops, prevents, or reduces the frequency, rate or extent of the controlled release of a substance from a cell or a tissue.
Identifier: GO:0051048
Synonyms: down regulation of secretion; down-regulation of secretion; downregulation of secretion
Parent terms: is a regulation of secretion; is a negative regulation of transport
Regulates: negatively regulates secretion
Child terms with annotated genes: negative regulation of peptide secretion (20); negative regulation of pancreatic juice secretion (2); negative regulation of secretion by cell (50)
